# Olfactores

Organism: Gallus gallus
Source: miEAA, MirGeneDB node family precursor

microRNAs (10):
gga-mir-126, gga-mir-15a, gga-mir-15b, gga-mir-15c, gga-mir-16-1, gga-mir-16-2, gga-mir-16c, gga-mir-196-1, gga-mir-196-2, gga-mir-196-3
